Gene list: Oxymetazoline
Species: Homo sapiens
Database: Enrichr library MAGMA Drugs and Diseases
Set type: genes mapped to variants associated with a trait
Resource: https://github.com/nybell/drugsets/tree/main/DATA/GENESETS

Genes (12):
ADRA1A, ADRA2C, G6PD, HTR1D, ADRA2A, ADRA1B, HTR1B, CYP3A4, ADRA1D, CYP2D6, ADRA2B, HTR2C
